T cells, Digit tip
Mus musculus, singleCellBase

Papers: Cellular Heterogeneity and Lineage Restriction during Mouse Digit Tip Regeneration at Single-Cell Resolution
Tissue: Digit tip

Markers, PMID 32097654 (3):
Icos, Trdc, Cd3g
